Module: enriched in antigen presentation (III) (M95.1)
Species: Homo sapiens
Database: Blood transcription modules (Li and others, 2014)

Genes (15):
AIF1, CD53, EVI2B, FYB1, HLA-DMA, HLA-DMB, HLA-DRA, HLA-DRB1, HLA-DRB1 /// HLA-DRB3 /// HLA-DRB4, HLA-DRB1 /// HLA-DRB4 /// HLA-DRB5, ICAM1, ITGB2, LAPTM5, PLEK, PTPRC
